Set: a-HCV5 ()
Species: Homo sapiens
Database: Harmonizome dataset NURSA Protein Complexes
Set type: protein complex
Association: protein-protein complex associations by identification of protein in complex recovered using IP-MS
Measurement: protein complex by immuno-precipitation followed by mass spectrometry

Genes (60):
- ACTG1 (actin gamma 1)
- PRDX1 (peroxiredoxin 1)
- FLNA (filamin A)
- HNRNPK (heterogeneous nuclear ribonucleoprotein K)
- PACS1 (phosphofurin acidic cluster sorting protein 1)
- MAP4K4 (mitogen-activated protein kinase kinase kinase kinase 4)
- METTL21A (methyltransferase 21A, HSPA lysine)
- TUBB (tubulin beta class I)
- SMARCC1 (SWI/SNF related BAF chromatin remodeling complex subunit C1)
- PNPLA7 (patatin like domain 7, lysophospholipase)
- CLIP1 (CAP-Gly domain containing linker protein 1)
- HSPA8 (heat shock protein family A (Hsp70) member 8)
- HNRNPU (heterogeneous nuclear ribonucleoprotein U)
- FAM117B (family with sequence similarity 117 member B)
- EIF4A2 (eukaryotic translation initiation factor 4A2)
- ASNS (asparagine synthetase (glutamine-hydrolyzing))
- TOP2A (DNA topoisomerase II alpha)
- RAB38 (RAB38, member RAS oncogene family)
- RFC4 (replication factor C subunit 4)
- TUBB4B (tubulin beta 4B class IVb)
- NUMA1 (nuclear mitotic apparatus protein 1)
- PARVG (parvin gamma)
- ACAT1 (acetyl-CoA acetyltransferase 1)
- PGAM5 (PGAM family member 5, mitochondrial serine/threonine protein phosphatase)
- RPL10A (ribosomal protein L10a)
- RUVBL2 (RuvB like AAA ATPase 2)
- NUCLEOLIN (nucleolin multifunctional protein)
- BMS1 (BMS1 ribosome biogenesis factor)
- EXOSC10 (exosome component 10)
- TUBB2A (tubulin beta 2A class IIa)
- LMNA (lamin A/C)
- CRMP1 (collapsin response mediator protein 1)
- RPL11 (ribosomal protein L11)
- HSPA1B (heat shock protein family A (Hsp70) member 1B)
- PTBP1 (polypyrimidine tract binding protein 1)
- MYO18A (myosin XVIIIA)
- RBBP7 (RB binding protein 7, chromatin remodeling factor)
- HSPA6 (heat shock protein family A (Hsp70) member 6)
- SMARCE1 (SWI/SNF related BAF chromatin remodeling complex subunit E1)
- TUBB6 (tubulin beta 6 class V)
- ZNF598 (zinc finger protein 598, E3 ubiquitin ligase)
- KIF2C (kinesin family member 2C)
- ENPP2 (ectonucleotide pyrophosphatase/phosphodiesterase 2)
- UROC1 (urocanate hydratase 1)
- TUBA1C (tubulin alpha 1c)
- HNRNPA0 (heterogeneous nuclear ribonucleoprotein A0)
- PSMC3IP (PSMC3 interacting protein)
- NPM1 (nucleophosmin 1)
- RFX7 (regulatory factor X7)
- EEF1G (eukaryotic translation elongation factor 1 gamma)
- NAT10 (N-acetyltransferase 10)
- GTF2I (general transcription factor IIi)
- HSPA5 (heat shock protein family A (Hsp70) member 5)
- HSPA2 (heat shock protein family A (Hsp70) member 2)
- RUVBL1 (RuvB like AAA ATPase 1)
- STRIP1 (striatin interacting protein 1)
- TARDBP (TAR DNA binding protein)
- TUBA3E (tubulin alpha 3e)
- SERPING1 (serpin family G member 1)
- NUP153 (nucleoporin 153)
